microRNA set: paramesonephric duct development (GO:0061205)
Species: Homo sapiens
Database: miEAA, GO Annotations indirect mature

microRNAs (41):
hsa-miR-1238-3p hsa-miR-124-3p hsa-miR-129-1-3p hsa-miR-129-2-3p hsa-miR-129-5p hsa-miR-141-3p hsa-miR-16-5p hsa-miR-200a-3p hsa-miR-2276-5p hsa-miR-24-3p hsa-miR-29c-3p hsa-miR-29c-5p hsa-miR-302c-5p hsa-miR-30a-3p hsa-miR-30d-3p hsa-miR-30e-3p hsa-miR-3124-3p hsa-miR-3183 hsa-miR-3615 hsa-miR-4328 hsa-miR-4455 hsa-miR-4469 hsa-miR-4691-5p hsa-miR-4723-3p hsa-miR-518a-5p
hsa-miR-527 hsa-miR-548an hsa-miR-552-5p hsa-miR-574-5p hsa-miR-642a-5p hsa-miR-670-3p hsa-miR-6749-3p hsa-miR-6769b-3p hsa-miR-6792-3p hsa-miR-6814-3p hsa-miR-6817-3p hsa-miR-6867-5p hsa-miR-6872-5p hsa-miR-6873-3p hsa-miR-6892-3p hsa-miR-7110-3p
